# GO0043666 regulation of phosphoprotein phosphatase activity

Organism: Homo sapiens
Source: miEAA, miRWalk GO mature

microRNAs (27):
hsa-let-7b-5p, hsa-let-7e-5p, hsa-miR-1-3p, hsa-miR-103a-3p, hsa-miR-106b-5p, hsa-miR-1229-3p, hsa-miR-124-3p, hsa-miR-128-3p, hsa-miR-1296-5p, hsa-miR-130b-3p, hsa-miR-148a-3p, hsa-miR-15a-5p, hsa-miR-16-5p, hsa-miR-192-5p, hsa-miR-193b-3p, hsa-miR-20a-5p, hsa-miR-223-3p, hsa-miR-30a-5p, hsa-miR-32-5p, hsa-miR-320a-3p, hsa-miR-326, hsa-miR-335-5p, hsa-miR-34a-5p, hsa-miR-375-3p, hsa-miR-484,
hsa-miR-615-3p, hsa-miR-92a-3p
